Large-artery atherosclerosis (embolus/thrombosis)
Homo sapiens, DisGeNET, all sources

UMLS: C4699512
Class: Disease or Syndrome

Score below 0.1, mostly text-mined (48):
- MMP3 (matrix metallopeptidase 3)
- ABO (ABO, alpha 1-3-N-acetylgalactosaminyltransferase and alpha 1-3-galactosyltransferase)
- CRP (C-reactive protein)
- CYP2C19 (cytochrome P450 family 2 subfamily C member 19)
- MMP12 (matrix metallopeptidase 12)
- SLC4A1 (solute carrier family 4 member 1 (Diego blood group))
- MIR146A (microRNA 146a)
- ALB (albumin)
- AOC2 (amine oxidase copper containing 2)
- APOA1 (apolipoprotein A1)
- CHI3L1 (chitinase 3 like 1)
- CST3 (cystatin C)
- ACE (angiotensin I converting enzyme)
- ECE1 (endothelin converting enzyme 1)
- F11 (coagulation factor XI)
- FOS (Fos proto-oncogene, AP-1 transcription factor subunit)
- IL1A (interleukin 1 alpha)
- LPL (lipoprotein lipase)
- MMP1 (matrix metallopeptidase 1)
- MT-CO2 (mitochondrially encoded cytochrome c oxidase II)
- NOS1 (nitric oxide synthase 1)
- TNFRSF11B (TNF receptor superfamily member 11b)
- OPRM1 (opioid receptor mu 1)
- PDE4D (phosphodiesterase 4D)
- PLG (plasminogen)
- PPARG (peroxisome proliferator activated receptor gamma)
- PTGS2 (prostaglandin-endoperoxide synthase 2)
- SPP1 (secreted phosphoprotein 1)
- TBXAS1 (thromboxane A synthase 1)
- PLA2G7 (phospholipase A2 group VII)
- ADIPOQ (adiponectin, C1Q and collagen domain containing)
- HOMER3 (homer scaffold protein 3)
- HOMER2 (homer scaffold protein 2)
- HOMER1 (homer scaffold protein 1)
- CELSR1 (cadherin EGF LAG seven-pass G-type receptor 1)
- RRS1 (regulator of ribosome synthesis 1)
- PANX1 (pannexin 1)
- SAMHD1 (SAM and HD domain containing deoxynucleoside triphosphate triphosphohydrolase 1)
- GDE1 (glycerophosphodiester phosphodiesterase 1)
- CXCL16 (C-X-C motif chemokine ligand 16)
- NLRP3 (NLR family pyrin domain containing 3)
- MIR149 (microRNA 149)
- MIR7-2 (microRNA 7-2)
- ZFAS1 (ZNFX1 antisense RNA 1)
- MIR499A (microRNA 499a)
- MIR1908 (microRNA 1908)
- MTRNR2L8 (MT-RNR2 like 8 (pseudogene))
- MTCO2P12 (MT-CO2 pseudogene 12)
